Disease: coloboma
Species: Caenorhabditis elegans
Database: Alliance of Genome Resources disease annotations
Description: An eye disease characterized by missing pieces of tissue in structures that form the eye, such as the iris, retina, choroid or optic disc.
Identifier: DOID:12270
Synonyms: agenesis of macula; COI; coloboma of eye; coloboma of iris, choroid, and retina; colobomas; congenital ocular coloboma
Parent terms: is a Eye Abnormalities
Child terms with annotated genes: Kahrizi syndrome (1); Baraitser-Winter syndrome (4); corpus callosum agenesis-intellectual disability-coloboma-micrognathia syndrome (1); renal coloboma syndrome (2); uveal coloboma-cleft lip and palate-intellectual disability (1); COACH syndrome (3); syndromic microphthalmia 14 (1); CHIME syndrome (1); coloboma of optic nerve (1)
Evidence codes: IEA electronic annotation

Associated genes (11):
- cfz-2 (Frizzled-2): implicated via orthology, IEA based on fzd5 (Dre)
- egl-38 (Paired box protein 5 homolog): implicated via orthology, IEA based on pax2a (Dre)
- lam-1 (Laminin subunit beta-1): implicated via orthology, IEA based on lamb1a (Dre)
- mab-21 (Protein male abnormal 21): implicated via orthology, IEA based on MAB21L2 (Hsa), mab21l2 (Dre)
- mks-3 (Meckelin): implicated via orthology, IEA based on TMEM67 (Hsa)
- nfm-1 (FERM domain-containing protein): implicated via orthology, IEA based on Nf2 (Mmu)
- pax-2 (Paired box protein 2 homolog): implicated via orthology, IEA based on pax2a (Dre)
- ptc-1 (Protein patched homolog 1;SSD domain-containing protein): implicated via orthology, IEA based on ptch2 (Dre)
- ptc-3 (Protein patched homolog 3): implicated via orthology, IEA based on ptch2 (Dre)
- sem-4 (Spalt-like protein sem-4): implicated via orthology, IEA based on SALL2 (Hsa)
- yap-1 (Yes-associated protein homolog 1): implicated via orthology, IEA based on yap1 (Dre)

Further genes annotated to more specific terms (10):
act-1, mks-5, pigl-1, ppfr-4, vab-3, srdf-3, act-4, act-2, act-5, mks-6
